Organism: Canis lupus familiaris
Source: Gene Ontology annotations
Aspect: biological process
Evidence codes: IBA biological aspect of ancestor; IEA electronic annotation

Genes annotated directly (4):
- APOC3 (apolipoprotein C3): involved in, IEA; IBA
- PLIN1 (perilipin 1): involved in, IEA
- PLIN5 (perilipin 5): involved in, IEA
- SORL1 (sortilin related receptor 1): involved in, IEA

GO term: negative regulation of triglyceride catabolic process
Any process that decreases the frequency, rate, or extent of the chemical reactions and pathways resulting in the breakdown of triglyceride.
Identifier: GO:0010897
Synonyms: negative regulation of triacylglycerol catabolic process
Parent terms: is a regulation of triglyceride catabolic process; is a negative regulation of lipid catabolic process; is a negative regulation of triglyceride metabolic process
Regulates: negatively regulates triglyceride catabolic process
